# reciprocal meiotic recombination

Organism: Nakaseomyces glabratus CBS 138
Source: Gene Ontology annotations
Aspect: biological process
Evidence codes: IEA electronic annotation

The cell cycle process in which double strand breaks are formed and repaired through a single or double Holliday junction intermediate. This results in the equal exchange of genetic material between non-sister chromatids in a pair of homologous chromosomes. These reciprocal recombinant products ensure the proper segregation of homologous chromosomes during meiosis I and create genetic diversity.

Genes annotated directly: acts upstream of or within, IEA (9):
- CAGL0C02783g
- CAGL0M10373g
- CAGL0E00473g
- CAGL0J09526g
- CAGL0D02244g
- CAGL0J01980g
- CAGL0I04224g
- CAGL0L04290g
- RED1 (Red1p)

Further genes annotated to more specific terms (7):
- CAGL0H07535g
- CAGL0I05544g
- CAGL0M11220g
- CBF3D
- DMC1 (recombinase DMC1)
- RAD50 (MRX complex DNA-binding subunit)
- TOP2 (DNA topoisomerase 2)

Identifier: GO:0007131
Synonyms: gene conversion with reciprocal crossover
Parent terms: is a reciprocal homologous recombination; is a meiotic cell cycle process; part of meiosis I
Child terms with annotated genes: resolution of meiotic recombination intermediates (2); meiotic strand invasion involved in reciprocal meiotic recombination (1); regulation of meiotic DNA double-strand break formation involved in reciprocal meiotic recombination (1); double-strand break repair involved in meiotic recombination (3)
